Organism: Xenopus laevis
Source: Gene Ontology annotations
Aspect: molecular function
Evidence codes: IEA electronic annotation

Genes annotated directly: enables, IEA (73):
dsel.L hs3st2.L chst8.L chst1.L sult6b1.2.S chst15.L hs2st1.L sult1b1.L chst9l.3.L ust.S ndst4.S sult1c4.S chst14.L hs3st1.S chst2.S chst2.L sult6b1.L wscd1.S sult1a1.S chst1.S chst6.L sult2a1.L sult6b1.4.L sult6b1.S sult1c1.L
hs3st3a1.L hs3st5.L sult6b1.5.S chst8.S hs6st3.L sult2a1.S chst3.L chst11.S sult4a1.L hs3st1l.L chst15.S sult6b1l.L chst13.L XB5850668.L chst9l.S wscd2.L chst7.S chst10.L ndst1.S XB986081.L wscd1.L hs6st3.S hs2st1.S hs3st1l.S sult2b1.S
hs6st1.S XB5897337.L sult1c2.S chst13.S sult6b1l.S hs3st6.S ndst1.L chst5.L chst12.S sult5a1.L hs3st1.L dsel.S ndst2.L sult1c3.L hs6st1.L hs3st2.S sult2b1.L chst9l.3.S chst11.L chst12.L hs3st6.L sult1b1.S chst7.L

Further genes annotated to more specific terms (11):
- tpst2.S
- gal3st1.S (galactose-3-O-sulfotransferase 1 S homeolog)
- gal3st4.3.S (galactose-3-O-sulfotransferase 4, gene 3 S homeolog)
- tpst2.L
- gal3st4.2.L (galactose-3-O-sulfotransferase 4, gene 2 L homeolog)
- tpst1.S
- gal3st4.3.L (galactose-3-O-sulfotransferase 4, gene 3 L homeolog)
- tpst1.L
- gal3st4.5.L (galactose-3-O-sulfotransferase 4, gene 5 L homeolog)
- gal3st1.L (galactose-3-O-sulfotransferase 1 L homeolog)
- gal3st4.5.S (galactose-3-O-sulfotransferase 4, gene 5 S homeolog)

GO term: sulfotransferase activity
Catalysis of the transfer of a sulfate group from 3'-phosphoadenosine 5'-phosphosulfate to the hydroxyl group of an acceptor, producing the sulfated derivative and 3'-phosphoadenosine 5'-phosphate.
Identifier: GO:0008146
Synonyms: sulphotransferase activity
Parent terms: is a transferase activity, transferring sulphur-containing groups
Child terms with annotated genes: N-acetylglucosamine 6-O-sulfotransferase activity (2); protein-tyrosine sulfotransferase activity (4); galactose 3-O-sulfotransferase activity (7); proteoglycan sulfotransferase activity (11)
